microRNA set: extracellular matrix constituent, lubricant activity (GO:0030197)
Species: Homo sapiens
Database: miEAA, GO Annotations indirect mature

microRNAs (56):
- hsa-miR-132-3p
- hsa-miR-8073
- hsa-miR-877-3p
- hsa-miR-593-3p
- hsa-miR-145-5p
- hsa-miR-342-5p
- hsa-miR-4755-5p
- hsa-miR-6881-3p
- hsa-miR-20a-5p
- hsa-miR-4329
- hsa-miR-335-5p
- hsa-miR-5006-3p
- hsa-miR-3614-3p
- hsa-miR-150-5p
- hsa-miR-608
- hsa-miR-6785-5p
- hsa-miR-219a-1-3p
- hsa-miR-6832-3p
- hsa-miR-17-5p
- hsa-miR-30c-5p
- hsa-miR-6737-5p
- hsa-miR-204-5p
- hsa-miR-20b-5p
- hsa-miR-4728-5p
- hsa-miR-4704-3p
- hsa-miR-4523
- hsa-miR-6734-3p
- hsa-miR-5195-3p
- hsa-miR-4651
- hsa-miR-4279
- hsa-miR-6818-3p
- hsa-miR-6717-5p
- hsa-miR-4526
- hsa-miR-221-5p
- hsa-miR-6845-3p
- hsa-miR-483-5p
- hsa-miR-626
- hsa-miR-4664-5p
- hsa-miR-6819-5p
- hsa-miR-130b-5p
- hsa-miR-6876-3p
- hsa-miR-6883-5p
- hsa-miR-378a-5p
- hsa-miR-3180-5p
- hsa-miR-3660
- hsa-miR-6895-3p
- hsa-miR-629-3p
- hsa-miR-623
- hsa-miR-6747-5p
- hsa-miR-6812-5p
- hsa-miR-8053
- hsa-miR-6890-5p
- hsa-miR-211-5p
- hsa-miR-2277-3p
- hsa-miR-149-3p
- hsa-miR-30e-5p
